# photoreceptor cell fate specification

Organism: Drosophila melanogaster
Source: Gene Ontology annotations
Aspect: biological process
Evidence codes: IMP mutant phenotype

The process in which a cell becomes capable of differentiating autonomously into a photoreceptor cell in an environment that is neutral with respect to the developmental pathway. Upon specification, the cell fate can be reversed.

Genes annotated directly (2):
- dac (dachshund): involved in, IMP PMID:16780828
- ey (eyeless): involved in, IMP PMID:16780828

Further genes annotated to more specific terms (19):
- Actbeta (Activin-beta)
- amon (amontillado)
- daw (dawdle)
- dpp (decapentaplegic)
- Fur2 (Furin 2)
- gbb (glass bottom boat)
- hpo (hippo)
- kibra (kibra)
- l(2)gl (lethal (2) giant larvae)
- Mad (Mothers against dpp)
- melt (melted)
- Mer (Merlin)
- myo (myoglianin)
- put (punt)
- sav (salvador)
- Smox (Smad on X)
- tkv (thickveins)
- tld (tolloid)
- wts (warts)

Identifier: GO:0043704
Parent terms: is a neuron fate specification; part of photoreceptor cell fate commitment
Child terms with annotated genes: R8 cell fate specification (19)
